Organism: Homo sapiens
Source: Human Phenotype Ontology gene annotations

Genes with this phenotype in their diseases (3):
- LDHA (lactate dehydrogenase A): Glycogen storage disease due to lactate dehydrogenase M-subunit deficiency (ORPHA:284426, frequent)
- POMP (proteasome maturation protein): proteasome-associated autoinflammatory syndrome 2 (OMIM:618048, 1/1)
- SPINK5 (serine peptidase inhibitor Kazal type 5): Netherton syndrome (OMIM:256500, 1/1)

Phenotype: Annular cutaneous lesion
A lesion of the skin with a ring-like distribution.
Identifier: HP:0025528
Parent terms: is a Localized skin lesion
